GO term: polyuridylation-dependent mRNA catabolic process
Species: Arabidopsis thaliana
Database: Gene Ontology annotations
Description: The chemical reactions and pathways resulting in the breakdown of a messenger RNA (mRNA) molecule, initiated by the enzymatic addition of a sequence of uridylyl residues (polyuridylation) at the 3' end of the target mRNA.
Identifier: GO:1990074
Parent terms: is a mRNA catabolic process; is a modification-dependent macromolecule catabolic process; is a mRNA destabilization
Aspect: biological process
Evidence codes: IBA biological aspect of ancestor; IEA electronic annotation

Genes annotated directly (4):
- AT1G77680 (Ribonuclease II/R family protein): involved in, IEA
- AT2G45620 (Nucleotidyltransferase family protein): involved in, IBA
- AT3G45760 (Nucleotidyltransferase family protein): involved in, IBA
- HESO1 (Nucleotidyltransferase family protein): involved in, IBA
